GO term: regulation of dephosphorylation
Species: Gallus gallus
Database: Gene Ontology annotations
Description: Any process that modulates the frequency, rate or extent of removal of phosphate groups from a molecule.
Identifier: GO:0035303
Parent terms: is a regulation of metabolic process
Regulates: regulates dephosphorylation
Child terms with annotated genes: regulation of phosphatase activity (3); negative regulation of dephosphorylation (2); positive regulation of dephosphorylation (3); regulation of phosphatidylinositol dephosphorylation (1)
Aspect: biological process
Evidence codes: IEA electronic annotation

Genes annotated directly (2):
- PPP2R3C (protein phosphatase 2 regulatory subunit B''gamma): involved in, IEA
- SMG5 (SMG5, nonsense mediated mRNA decay factor): involved in, IEA

Further genes annotated to more specific terms (6):
- SHH (sonic hedgehog)
- MTMR2 (myotubularin related protein 2)
- SRC (SRC proto-oncogene, non-receptor tyrosine kinase)
- INPP5K (inositol polyphosphate-5-phosphatase K)
- CHP1 (calcineurin like EF-hand protein 1)
- IHH (indian hedgehog)
